Relations of Homo sapiens PRYP4 in curated interaction databases, through Pathway Commons

PRYP4 interacts with DCAF10 (BioGRID) [PMID 33961781].